GO term: nuclear glucocorticoid receptor binding
Species: Danio rerio
Database: Gene Ontology annotations
Description: Binding to a nuclear glucocorticoid receptor.
Identifier: GO:0035259
Parent terms: is a nuclear receptor binding
Aspect: molecular function
Evidence codes: IBA biological aspect of ancestor

Genes annotated directly (1):
- nr4a3 (nuclear receptor subfamily 4, group A, member 3): enables, IBA
